Ehlers-Danlos Syndrome
Homo sapiens, Enrichr library GeDiPNet 2023

Set type: genes associated with a disease
Resource: http://gedipnet.bicnirrh.res.in/

Genes (16):
FLNA PRDM5 SLC39A13 ZNF469 PLOD1 C1S TNXB C1R COL1A2 B3GALT6 COL1A1 B4GALT7 COL5A2 COL3A1 FKBP14 COL5A1
